Gene set: RNH1
Species: Homo sapiens
Database: Harmonizome dataset Pathway Commons Protein-Protein Interactions
Description: ribonuclease/angiogenin inhibitor 1. Placental ribonuclease inhibitor (PRI) is a member of a family of proteinaceous cytoplasmic RNase inhibitors that occur in many tissues and bind to both intracellular and extracellular RNases (summarized by Lee et al., 1988 [PubMed 3219362]). In addition to control of intracellular RNases, the inhibitor may have a role in the regulation of angiogenin (MIM 105850). Ribonuclease inhibitor, of 50,000 Da, binds to ribonucleases and holds them in a latent form. Since neutral and alkaline ribonucleases probably play a critical role in the turnover of RNA in eukaryotic cells, RNH may be essential for control of mRNA turnover; the interaction of eukaryotic cells with ribonuclease may be reversible in vivo.[supplied by OMIM, Jul 2010] (NCBI Entrez Gene Database, 6050)
Link: http://www.ncbi.nlm.nih.gov/gene/6050
Set type: interacting protein
Association: protein-protein associations from low-throughput or high-throughput protein-protein interaction data
Measurement: association by data aggregation

Genes (1069):
ATP2B1 ANP32B PPM1G TRIM28 EPS15 TWF2 GYS1 ALDH18A1 NDUFA5 GPN3 PGAM5 ALDH2 SF3B1 ILF3 MCM3 DPM1 BAG6 SPTBN1 PSMD2 EXOC5 TRAP1 XRCC4 SUPT5H RPL35 FANCD2
GEMIN2 TPM3 VASP CORO1B RSU1 KRT2 TUBA1B TUBB H2BC11 EIF4G1 G3BP2 CNOT3 CCN1 DTD1 PSMB2 TMPO NCSTN SNAP23 PARK7 CYLD FSCN1 NAPG TPI1 FLNB PPP1R12A
MYL12B CEPT1 AGPAT5 SART1 FBXO3 PRPF4 CARS1 RPS6KA3 PCBP1 EIF5A ATP1A2 NDUFV2 RPS25 RTCB CFL1 SLC1A5 WDR77 RAB5C PKM CSTF3 CCT7 FH TGM3 PRDX6 TNPO1
RPL31 HOXB9 IGF2R ERO1A NARS1 PRKCB EEF2 FLOT2 GRK2 HNRNPH2 RAB1A TGM2 ST13 SLC25A1 SSR4 DDX20 PFDN2 PSMB1 HNRNPD TECR MICU1 SLC25A11 UQCRC2 DNAJA1 MCM6
KCTD12 GALE ERCC3 LRBA XRCC6 RPL28 PSMD11 MYBBP1A CKB LONP1 CAPZB GNAI1 HSPB1 OLA1 SRSF9 ASS1 PPP1CB EIF3K NUP205 MRPL58 RPP30 DLD SYN2 MAPKAP1 NCAPG
HSP90AB1 CSDE1 SLC7A5 NDUFS3 ANXA1 STXBP2 IDH1 RUVBL1 HNRNPK RPL27A KIF11 STIP1 LARP7 FN1 GTF3C1 GSTK1 ACTBL2 SEPTIN9 UBQLN2 RPS23 HSPG2 THBS1 SUB1 TRMT112 ECH1
RPA2 ZYX PSMB6 PPT1 GAPDH RPLP0 EEF1A1 ACLY DIAPH1 HADHB GAR1 LMAN2 ALB SUN2 FARSB SMN2 MRTO4 NAA15 LDHA DHCR24 PAFAH1B2 SEC24C TPR NONO CPSF6
MRPS28 TUBB4A H2BC12L PDHA1 ARHGEF7 TUBA4B NUP188 VPS35 UBE2L3 CALCOCO2 AP1B1 SRSF3 CSNK2A1 CLIC2 YWHAZ MSR1 EIF5B ATXN2L ADSS2 MYO9A ABCD1 LDHAL6A DHX9 CTNNA3 GNPAT
BMP2K RPL4 POLR2B COLGALT1 MRPS34 NDUFA2 TUBB1 PPP2R1B PRKACB DYNC1H1 HIRIP3 TNPO2 PSMA3 CEP290 SLIT2 CDK1 OGDHL PSMA6 RPS6KA1 LANCL1 EIF5 COPB2 HNRNPA0 CBX3 SLX4
DMWD UIMC1 RPS6KA2 CAMK2D CCT2 BROX ARF6 ANGPT2 MRPS11 CLIC5 RPA1 KRT31 KPNB1 ATP5MF RPL23A CANX ATP2A3 HSPH1 AKAP11 ATAD1 EEF1G BZW2 PGAM1 ALDH1L2 LSM2
LRRC59 ACOT8 DNM2 EEF1D RPS26 ERLIN1 PGD H1-5 DSP TBK1 TFAM FEN1 ARHGAP4 ATAD3C PHB1 PSMD6 CYRIA EMD SMCHD1 SOX2 RPL13A NDUFS2 TUBA1A PRDX3 PSMA7
UBE2O PPP2R2D PSMD12 ATP5F1C PPP2R2A SCCPDH RPL22L1 DCD PSMA4 AP2A2 SCFD2 PSMC6 LGALS1 TTC9C SEC23B FASN SMARCA5 IMPDH2 CKM DYNC1I2 SET PLIN3 ATP4A CCT3 NRF1
PABPC4 COPA ACTB YWHAH ATL3 EIF4ENIF1 ITGAV NDUFS1 ACTN1 OTULINL ATP6V1A PCP4L1 NACA PDCD5 IDI1 VPS26A CYFIP2 NOP56 QARS YBX1 POLR2C TIMM50 SUMO3 KPNA2 EIF4A2
PPA2 EIF3E PSMD7 CHTF18 NOL12 RMP64 DDOST RNPEP PSMA5 TUBB2A KRT77 HELLS MDN1 COPG1 UBE2N DNM3 HSP90AB2P PGK1 RAB10 RPN1 GSTO1 PTK2B PDAP1 PFKL IGF2BP3
CPT1A MYO5C RPLP2 PTPN14 GLRX3 SMARCC1 PRKCD CNN3 LMNA BPNT1 SARS1 GARS1 ALDH1B1 DIMT1 NAPA CALM1 PCP4 TUBB3 IRS4 PRKDC ZNF281 IARS1 SEC16A SART3 NDUFA8
MRPS23 AP2B1 EPB41L3 EIF4G3 POLD1 SQSTM1 ASCC3 TUBA4A MSH2 SLC25A24 SMARCB1 HNRNPC MAP1B QDPR TFRC AHCYL2 PLS1 CDC37 FBXO2 NPM1 RPF2 SKP1 SSBP1 EFTUD2 XPO7
YWHAQ STX4 HSPA8 UBR5 IMMT CCT5 FBXW7 PPID ZNF282 PCNA GLDC TNFAIP3 PDIA6 CALB1 NUCLEOLIN HSP90AA4P COL1A1 SLX1B ATP2B3 AP3B1 PARP1 AASDHPPT ECPAS DEPDC7 LSM12
ATP6V1B2 DOCK8 DYNLL1 ANKRD17 SPTLC1 ATP2A1 FAU HSP90AA2P MDH2 SURF4 DDAH1 VPS28 PPP6R3 SUCLG1 MPP1 ENO1 RPL36 CORO1C ATP5F1A ATP6V1G2 XPO5 XRCC5 RUVBL2 NUFIP2 OXCT1
UBE2K ACTN3 SNRPA RAD54L2 GTF3C3 MRPS21 CACYBP KRT5 ITGB1 ARHGEF2 NUP93 M6PR ANG HASPIN PRMT5 SEC22B IDH3B HSP90B1 RARS1 CDIPT SRSF1 FAR1 RAB11B SLC25A12 ELMO2
ANXA2 POLR2A BUB3 MRPS22 TNIP3 UBE2V1 SDHA GDI2 CLNS1A DNAJB6 RAB35 SF3A1 YTHDF2 ARPC4 DSG1 PPP2CB KARS1 SERPINH1 MRPS16 PSMD4 DDX47 MAP4 IQGAP1 NIBAN1 PLOD3
G6PD ELAVL1 CRISPLD2 TTC27 DDB1 MYL6 NDUFA9 TOP1 DHX30 PI4KA PPP1CC PSMG1 SNRPE FERMT3 PDLIM5 POLR2G AKAP8L ACTL6A CSNK2B DYNC1LI2 CKAP5 IPO9 AASS GNAL NUP133
MMS19 SRI CYFIP1 HBA2 PSMD14 BCR COPE KRT1 BOLA2 AIMP1 NUP155 PPP6C ABCB7 CNN2 ETFA YES1 BAG2 NUP214 DARS1 GNAT3 XPOT C1QBP LRRC47 PICALM EIF4H
RPS10 DHCR7 FBXW8 STOM IKBKG KPNA4 PDCD2L RPL14 PPP2CA IDH2 RANBP2 FAF2 BABAM2 SLC25A3 XPO4 ABCF1 VCP TCOF1 HRNR GFPT2 SERPINB8 MRPL41 RFC5 PHGDH CARD9
HCFC1 PFKP MYH10 RPS15 KIF5A GEMIN4 MEPCE ITGA4 GCN1 NUP210 GRB10 SQOR CAB39 GALK1 ELP1 DNM1 TUBAL3 RALY HMGA1 FBL CAPZA1 IGF2BP2 FLOT1 DDX6 ITGA5
NECAP2 DHX15 PPP2R1A USP39 PSME4 TUBG1 ARL2 IPO7 PSMB4 KIF5C STXBP3 EIF3I TARDBP SFXN3 GTF3C2 RBBP4 XPO1 TPP1 FLNC CTPS1 CNOT10 HMGB1 CAP1 PSMA2 AP2M1
STRAP NOP58 PSMC1 POLE CPNE1 FTO RPL12 FLNA MCM2 PSMD3 RAP1B GNAI3 ACTG1 HDAC2 HSPA6 CKMT1A LRRC8C COMT PDHB WDR36 MACF1 RPL15 OGDH RAB7A ATP2B4
FUS DRC4 TTLL12 MYO1F HNRNPR ERC2 TUBGCP2 GFM1 PEA15 GCDH ALYREF HNRNPF CWC15 PLS3 HDAC1 ATP1A1 GFM2 GTF2I AKAP8 SND1 QKI GFPT1 VCL MAG PELO
IGHG1 SNRPD3 PABPC3 ACOT13 SLC3A2 FLG2 PSMD13 USP32 U2SURP NEFM PCBP2 HAT1 SMC2 IPO13 SF1 ARF4 CUL4A MYO9B TCP1 OTUB2 C11orf58 YTHDF3 APEH HNRNPDL AFDN
PPP1CA CKAP4 TOP2A PRPF31 SLC25A5 ARHGEF1 LPCAT2 USP15 CYRIB LOX KANK2 CAND1 ZW10 ADK RPL3L MRPS31 SNRPB AHNAK RNF138 PSMA1 GNA13 DPYSL2 MRPL9 DDX52 COPB1
TK1 MRPS6 SNRNP200 SSB APOBEC3C GTF3C4 RANGAP1 HNRNPA2B1 DLST PAICS IPO8 ZMPSTE24 PLK1 ATAD3A RNASE1 RAP2B PSMB3 PRPF19 RCC2 SIPA1 GSTM1 IPO4 PA2G4 PEX5 ASPH
UBE3B NCKAP1L DNAJA3 RPS16 TRIP13 PLAA PDCD6IP SCRIB ENO3 UBE3C VAPA RFC3 H2BC13 CTPS2 GNA12 YWHAG NHP2 VDAC2 RNGTT PTGES2 CHI3L1 SHOC2 PRPF6 IDH3G ATP2A2
MCM4 SEC63 NUDT3 RPL8 PSMC2 HOXC9 MDH1 TUBB4B GNAO1 RPS24 EP400 PRDX1 ATP1A3 MRPL16 TARS1 IRAK1 HARS1 AIMP2 UBA5 RPL10A ATP6V1H DNAJC9 HUWE1 LARS1 MYO1C
SVOPL DNAJB1 GDI1 H2AZ2 AHCY ALDH9A1 CPSF7 YWHAE YWHAB TRIM21 STXBP1 PPP2R2C ALDOA ARPC3 GPATCH4 SPATA24 CORO7 SLX4IP ERGIC3 ITGB2 RPL29 SAR1A MSN NAT10 RTRAF
PSMD1 UBA7 RAB3C FARS2 WASHC5 IQCB1 PTPN11 KLC1 ACTN4 CUL4B PRR4 HSPA9 PUF60 EIF3B CCT8 LRRC1 MRPL15 GNL2 STAT3 OAT UBE2M IQGAP2 HADHA MAPRE1 SEC61A1
NOMO1 LTN1 THUMPD1 TKT NUP153 RPL7 EIF2S3 UBC IKBKB ESYT2 OPLAH RCN2 RAB1B CLTB MYL4 ITGA11 CTTN EPN1 NAP1L1 EIF3H ACTG2 NSF TUBA1C HSPA5 TUBB8
TBC1D4 MYH9 LDHB UBA1 KIF5B IDH3A SNRNP70 SEC61B EIF4A1 SUMO2 PSME3IP1 MRPL11 MRPL13 TUFM XRN1 KHSRP EMG1 ATP5F1B SH3BP1 RAB14 ATP1A4 USP5 UCHL1 RPL6 RPS7
SEPTIN2 USP10 SGPL1 GLUD1 FYCO1 RPL5 PPP3R1 PLOD1 MAPK1 LPCAT1 CNTNAP2 RAE1 ALAD PSMC4 MAX DDX18 GPHN EXOC1 ACACA RPL24 SMAP2 CNOT1 ALKBH2 CAT FDFT1
CELF2 CLGN SF3A3 IQGAP3 GNAI2 PRKACA AFG3L2 MYO1E GPC4 RPL21 NUP62 NEK9 SRP14 CHD4 IPO5 RPN2 TRRAP MARS1 HSPA1B ATXN10 TLN1 IKBIP TRMT1L AKR1C1 PDCD10
POLR1C HACL2 SRPRA GTPBP4 PTGES3 RNASE2 DDX24 NCBP1 ATG7 ZNF121 PRPS2 UBR2 EIF3F DDX1 GRK3 HNRNPH1 DNM1L SLC5A3 PEBP1 GMPS ILK VAMP2 LASP1 MCM7 ZWILCH
PSMC3 HSP90AA1 PSMB5 SIRT7 LRPPRC PRR12 AARS1 SLC25A13 MSH6 KIDINS220 MSH3 STON2 HIGD1A MYC PRKAG1 ANKAR RRM1 MOGS ESYT1 SCAMP3 LCP1 AP2A1 CAPN2 GNAS CPLX1
PIN1 PABPC1 CCT6A PSMG2 TUBB6 EXOC4 DAB2 DNAJA2 CHEK1 ARL1 DCTN2 KRT10 SEH1L DDX3X IGF2BP1 DSTN MRPL44 RRBP1 SH3BGRL2 CSE1L DDX10 P4HA1 FKBP8 PRMT1 H2AC1
RBM12 SYNCRIP COPG2 PSMC5 ILKAP U2AF1 PAFAH1B1 ACTR3 UBAP2 EIF3D HMGB2 ATP2B2 ACTN2 PELP1 VARS1 RCC1 KRT18 HEATR3 MTA2 CLTC EEF1B2 SMC4 HSP90AB4P GANAB CCT4
RAF1 CALU GART GUK1 CNKSR2 EPB41 SNU13 HNRNPM PSMB7 CNOT11 HSPD1 RAC1 KTN1 NEDD8 NRDC SDE2 ERLIN2 RFC2 SCYL1
